# 7-beta-hydroxysteroid dehydrogenase (NADP+) activity

Organism: Xenopus tropicalis
Source: Gene Ontology annotations
Aspect: molecular function
Evidence codes: IEA electronic annotation

Catalysis of the reaction: a 7-beta-hydroxysteroid + NADP+ = a 7-oxosteroid + NADPH + H+.

Genes annotated directly (1):
- hsd11b1 (hydroxysteroid (11-beta) dehydrogenase 1): enables, IEA

Identifier: GO:0047022
Parent terms: is a steroid dehydrogenase activity, acting on the CH-OH group of donors, NAD or NADP as acceptor
